Organism: Mus musculus (genes given as human orthologs)
Source: Harmonizome dataset MPO Gene-Phenotype Associations
Set type: phenotype
Association: gene-phenotype associations from phenotyping studies of knockout mice
Measurement: association by various assays depending on phenotype

Genes (149):
ACAN, ACTG1, ADGRV1, ALG10, APOE, ATOH1, ATP2B2, ATP8B1, BARHL1, BBS1, BBS4, BDNF, BSN, CACNA1D, CALCB, CASP3, CDH23, CDKN1B, CDKN2D, CELSR1, CHD7, CHRNA10, CHRNA9, CLDN11, CLDN14,
CLDN9, CLIC5, CLRN1, COL11A1, CYS1, DCHS1, DVL3, EDNRB, ELMOD1, EMX2, EPS8, EPS8L2, ESPN, ESR2, EYA1, FAT4, FBXO2, FGF20, FGFR1, FGFR3, FSCN2, FZD4, GABRA5, GABRB2, GABRB3,
GATA3, GFI1, GJB6, GPX1, GRID1, GRXCR1, GSDME, HES1, HES5, HOXB2, HR, IDUA, IGF1R, JAG1, JAG2, KCNJ10, KCNMA1, KCNQ1, KCNQ4, KIT, LAMA2, LHFPL5, LMX1A, LOC102723475, LOXHD1,
LRP6, LRTOMT, MARVELD2, MCOLN3, MIR96, MITF, MKKS, MKS1, MPV17, MSRB3, MYO15A, MYO3A, MYO6, MYO7A, NAGLU, NDP, NFKB1, NGFR, NOG, NOTCH1, NR2F1, NTRK2, NTRK3, OTOF, PAX8,
PCDH15, PDZD7, POLG, POU4F3, PSAP, PTK7, PTPRQ, RDX, ROR2, S1PR2, SCARB2, SCRIB, SEC24B, SIX1, SLC12A2, SLC12A6, SLC12A7, SLC17A8, SLC19A2, SLC1A3, SLC26A4, SLC26A5, SLC4A7, SLITRK6, SOD1,
SOX2, SPRY2, SRRM4, STRC, SUN1, SYNE4, SYNJ2, TECTA, THRA, THRB, TMC1, TMIE, TMPRSS3, TRIOBP, TSHR, TUB, UCN, USH1C, USH1G, USH2A, VANGL1, VANGL2, WDPCP, WHRN

Set: abnormal cochlear hair cell morphology
any structural anomaly of the sensory epithelial cells of the cochlea; these cells are in synaptic contact with the auditory nerve (Mammalian Phenotype Ontology, MP_0002622)
Link: http://www.informatics.jax.org/searches/Phat.cgi?id=MP:0002622
